# LDB1 (LIM domain binding 1) (part 4 of 7)

Organism: Homo sapiens
Source: GTRD 20.06
Method: at least one ChIP-seq meta-cluster of the factor in the promoter, -1000 to +100 bp from the transcription start site

Bound genes, continued:
UBAP2, LINC02875, ENSG00000241489, ALKBH5, FGFR4, CCDC142, ELP1, MT2A, LOC124904802, RPL31P29, ANKRD20A5P, EOGT, KIF18A, C17orf114, PLP2, PDLIM1, ZBTB11-AS1, TNFAIP1, SMIM26, BORCS7, ADAMTS19, DNAJC8, CD74, AL583722.2, STK3,
CUTALP, ZNF169, RNU7-1, PFN1, STK40, OTUD7A, ADGRA3P1, CCDC148, ATP10D, CERT1, WIPI2, CSPG5, CCDC69, AL031775.2, TMEM74B, ENSG00000272888, RPL7AP60, KLB, RNU6-1115P, EFL1, PYROXD1, ENOX2, MTRES1, ZZEF1, AC105339.3,
GREB1L, CTBP1, DNPEP-AS1, ENSG00000258411, TRIM24, TAS1R1, KMT2E, TRIM4, USP53, FKBP4, SCAF11, ENSG00000204652, ENSG00000263809, PTPRF, TSPYL1, HMGCR, LNC-LBCS, NR1H2, SF3A3, CDIN1, METTL14-DT, FAAP100, SNUPN, SNAPIN, TYRO3,
REV3L, CDK2AP1, ENSG00000232445, MT1G, RAB27A, ENSG00000225914, ERMARD, KIF2C, DNAJC21, GBA2, TLCD1, MIR6127, ENSG00000204183, SIKE1, B3GNT6, TTC1, TP53INP2, ENSG00000280367, GLI1, CAV2, MRGPRX8P, PWWP2B, CENPQ, PSME3IP1, ENSG00000233203,
ZNF45, VPS37D, TRAF3IP2-AS1, ALDH1L2, AP4M1, ENSG00000240429, ERV3-1, PAICS, RHOH, ENSG00000235151, KCNAB3, RFK, ESF1, EIF4EBP2, LINC01864, LINC02891, IFITM1, DHRS1, WNT11, AC027307.1, AC006064.5, EEF1A2, GUSBP11, AP000345.2, CCL19,
EZR, ZKSCAN2-DT, RAB12, NRG4, ULBP2, CPEB1-AS1, COX10-DT, AC092634.4, CRLF1, CIAO2B, NDUFB6, RSPRY1, AGBL3, DYRK3, SOS2, RNU6-378P, RNA5SP18, AL162591.2, ENSG00000259319, STK24, TMTC2, MATN1-AS1, N4BP2L2, ARPC4-TTLL3, LYRM2,
INA, NOC2LP1, INCA1, PPIF, VCF1, IGLV6-57, DDI2, MSLNL, DENND6A, PDE4D-AS1, ENSG00000150526, ABCG1, GPHRA, GPR108, IL3RA, LOC124900537, CENPH, MTA3, H2AC12, CNOT12, LONRF3, TCP11, MIR4278, ENSG00000229922, DENND5B-AS1,
NBN, FAM221B, TMEM79, COMMD3-BMI1, RPL7P49, SRPX, ENSG00000224093, ABHD17C, MAP7D1, ELL2, HOXA3, ENSG00000234699, MIR4522, CKLF-CMTM1, ENSG00000280454, HES2, OGT, GRIN2C, KLF5, NOP14, CFL1, FAXDC2, DIP2A, PPCS, ENSG00000226537,
TBX20, ADAMTS7P4, AC007493.2, RN7SL646P, BICRA, POLR1F, CAPRIN2, IL17D, FCGR2A, H2BC11, CNOT2, B3GALNT1, RPL26P5, DNAJC3, RAC1, RAB35-AS1, MYCBP2-AS1, KDM6A, RNPC3-DT, CINP, NDRG3, LRRC20, HCK, AP001363.1, UNC5B,
GIGYF2, SEC14L1, ENSG00000260806, AC018761.4, NRAV, AC128687.2, TMEM131L, IQGAP3, ZNF324, DHCR24, COL18A1, TMEM147-AS1, PIKFYVE, C8orf88, BCAP31, KCNK6, PTGDS, NIPA2, ENSG00000265342, ENSG00000233058, RPL22L1, AP003354.2, SOS1, ENSG00000264668, FAM185A,
COX14, JUND, BTF3L4, RDH10, CPLANE2, PTP4A1, BBS7, PEX39, CDAN1, TSEN34, CBFA2T2, PSKH1, IL19, SMURF1, ENSG00000278999, NDUFV2-AS1, MARK4, PSMD8, SCAF1, SNORD56, SMAGP, ZSCAN32, LRRFIP1, MARCHF7, NDUFA6,
ATP5MC3, LINC01215, WDR26, AL121772.2, PANK4, ENSG00000242337, TALDO1, EPB41, SLA2, ENSG00000278819, SENP6, AC010980.1, NIPSNAP3A, MTM1, LAMTOR1, SOAT2, AC112220.2, CNIH1, BLOC1S4, DSTN, HIKESHI, SOCS2-AS1, AC022511.1, AC005614.1, AC093523.1,
ARL5A, ENSG00000279075, AL445645.1, CRIP1, PELI3, PYGO2, TET1, ZYG11A, SAP30L-AS1, AIFM1, AL445123.1, LINC02684, MAPK8, ZNF23, TEC, ENSG00000256103, COX17, H3C7, SPRY2, ZNF800, SNRPB, ENSG00000280717, ZNF567, ENSG00000276991, WASHC4,
ENSG00000259031, CLEC4E, H2BC17, KCNN1, METTL15, CAMSAP3, KAZALD1, DIMT1P1, EZH2, MIF4GD-DT, RTN4IP1, ENSG00000252410, RNU6-340P, LZTS2, MIR3925, FNIP1, TSG101, PXYLP1, FLI1, AC011747.2, MGAT5, ELP4, CTNNAL1, SYN1, F3,
CHRAC1, ENSG00000263682, TMED8, CLNS1A, H2AC2P, PMEL, ATG4A, USP1, CYTIP, AC018926.2, SMAP1, ANTXR2, LRRC37A11P, RDM1, RPL34P21, ENSG00000273784, ENSG00000267113, EFNA1, MIR1208, UBE3D, ENSG00000270427, ENSG00000224467, MYL6B, RPL34P17, ANKRD40CL,
COMMD1, INO80C, ARHGAP31, LIMK1, LINC00856, ENSG00000259215, ADPGK, DNAH7, ZNF487, NPPA, ITSN2, TWSG1-DT, RPL23AP27, TMEM91, ADA2, RPL5, NTNG1, QKI, SAXO4, ABHD17A, VIPR1, FCF1, FABP5P3, UBE3B, JCAD,
DOK7, BDNF-AS, LOC400622, AZIN2, ENSG00000206145, GSDMA, SCAI, FAM110A, ENSG00000256134, ENSG00000256843, ENSG00000261804, NBEAL1, AL160313.1, MED15, RNF32-DT, RNF166, LOC100996437, SRD5A1, BZW2, C1QL1, MANBAL, KATNB1, LINC02644, GATC, PCNX4-DT,
AMIGO3, RNF43, ENSG00000245694, SEC24C, AC007881.2, ENSG00000232104, HLA-G, SIK2, PUDP, HTR7, MAN2B1, PGCKA1, AC010163.2, GATA6-AS1, ENSG00000223745, ANKAR, PATL1-DT, FAM89A, ATP8A1, TPTE2-AS1, PLEC, PTH1R, SNORA48, LRRFIP2, JOSD1,
CD27-AS1, P2RX1, ENSG00000267778, DOCK8, ARPP19, MAP7, MTND4P10, LYST, AC127002.2, PGK1, CAMK2G, MMP24OS, PAM16, PRSS27, GREB1L-DT, CTSW, IRF2BPL, AREG, HEXIM2, UBE2W, ENSG00000258674, RGS1, PPT2-EGFL8, FAM43B, MRE11,
PALS2, AC020663.3, DHX16, LINC01978, LINC02731, ANKRD42-DT, ENSG00000224897, AP2M1, RGS3, PLAC1, PDRG1, NME1, SLC7A7, ENSG00000269145, CECR2, ECH1, WFIKKN1, FNIP2, PLPP5, NES, ENSG00000279227, SLC16A11, TMEM132A, ZNF394, STK32B,
RNF152, DARS2, KLK8, SLC44A3, PRDX3, IDH1, ETAA1, LOC105374796, NEU3, ENSG00000246627, EPAS1, ENSG00000251151, MAD2L2, APLP2, ENSG00000230796, KATNAL2, MTFMT, RNU1-19P, PDSS1, ENSG00000200708, TRNT1, FLYWCH1, RPRM, TNFSF13B, TMEM229B,
ENSG00000228265, PGLS-DT, PRDX2, NUP35, TMEM92, AC073957.1, MAGEF1, ATP6V1G2-DDX39B, AC110769.2, HIRA, CETN3-AS1, RALBP1, CAMK2D, MTMR12, LCA5L, NARS1, ZNF366, TTC9C, VCPKMT, CRLF3, SNX33, AC005332.6, AK3, IGLV9-49, SIRT5,
TNFRSF10A-DT, BMAL1, ENSG00000250105, STRIP2, RN7SL813P, FCHO2, RNA5SP444, API5, MAP2, STN1, PRR14L, NCOR2, ELOVL1, SIMC1, ENSG00000257379, SKOR1-AS1, ANKRD20A11P, AC024451.4, MIR8061, RABGAP1L, ZNRF1, LINC01315, RNU7-130P, AKT2, PCOLCE,
CLIC3, CERCAM, MIR4449, LOC105371062, ENSG00000251537, DNAJC14, SLC60A1, GK, COL16A1, ENSG00000238290, PSMG1, TTF2, STAG3L3, ADAMTS15, HOXD13, LINC01511, FAM13A, ZNF565, ENSG00000279673, PLCD1, SLC27A4, CDK14, LOC105369147, LOC105274304, KANSL1,
MAP4K2, ANKRD13D, ZNF436, TP53BP2, CATSPERG, GATM, NDUFC2-KCTD14, H3C6, ENSG00000239523, NOL4L, RNU6-1110P, KIF21A, HK2, CD209, WDR45B, SLIRP-OT1, NEK3, ACP6, AC078846.1, RNF139-DT, CYB5R1, MC1R, DDX50, ENSG00000239445, AC008667.3,
DENND5B, ERGIC1, CMAHP, PTK2, ENSG00000223653, ARL10, AC105924.1, HIF1A-AS3, ENSG00000250622, LOC124901405, MSMB, CCDC136, AC008569.2, RTCA, ENSG00000229970, CNTROB, AC015712.1, PPIAP51, PSMD12P1, CDC42EP3, SYCE2, AL049780.2, ACOX1, PCBD1, TOR1AIP1,
MIR181A2HG, RPS8, CYP4F35P, PKD2, ENSG00000226886, TMEM63A, TAF1D, CD101-AS1, WDR75, TRIM8, BMP7, LINC01013, ENSG00000260170, FOXA3, ZNF91, KTN1-AS1, TXNDC12, OIP5, PIAS2, SNX1, ATP5F1A, ENSG00000226912, RHCE, SLX9, EXO1,
AC134682.1, AC008735.2, TTLL4, CSTPP1, CD48, TOGARAM2, NEURL4, COPS8, POLR1C, NIPAL1, CD86, PXK, PAXBP1-AS1, ENSG00000224260, UTP6, TMEM9, MMP17, SYT14, NOP2, ASPHD2, COQ6, DONSON, WIZ, GLTP, MYO7A,
SPAG17, CNOT1, UBXN4, GNAS, CKS1B, AL133343.1, TNFRSF18, HDDC3, GUK1, DDX19A-DT, ADRA2B, GPR137C, CHD6, BACH2, MSH2-OT1, BCAT2, UPK3A, AL138760.1, GFY, ECHS1, AL020997.2, EPHB6, PPP4R3A, RNF213-AS1, AC022146.2,
ERF, MCPH1, SLC35F5, AC009831.1, PRKACA, TXNL4A, SHISA3, ITGAM, LRRC8C, NT5C2, MINPP1, TXNDC16, NFKBIZ, ARSK, ADAM8, MPP1, PPP1R3B, PBX4, MPO, LOC100288637, KCTD15, BIK, ENSG00000231991, GSDME, TBKBP1,
DUSP19, STOML2, LOC124909376, TMSB4X, RPL21P85, UBXN8, KCNIP3, AC104187.1, H4C5, RN7SL3, SENP3, TPI1, LEFTY1, ENSG00000272438, AL033379.1, RACK1, TFAP2A, ENSG00000279976, MMP15, PMS2P4, RAB3B, SNORD14C, NBPF9, MIR4744, AC007463.1,
ENSG00000260669, AC026470.2, SNAPC1, ALPK3, RGP1, FAM171A2, MAP3K20-AS1, RSPH1-DT, ERVFRD-1, DKC1, ACTR1B, INO80B-WBP1, ACBD5, AL513314.1, VPS53, TFDP2, MPI, AQP11, PYROXD2, LIN52, TMEM243, IRF2-DT, FKBP15, BROX, BNIP3,
SCRN2, AL691403.2, GCNT1, RALYL, ESRP2, LINC01547, ARIH1, ADAM17, TGFA, ZFYVE21, FASTKD4, ATMIN, ZNF114, ENSG00000279584, COL9A2, MIR593, GPATCH2L, MAP3K11, EPG5, AC021594.2, CLN8, SNRK, HECTD2, LINC02983, DYNC1LI2,
ENSG00000225212, SPDYA, DIS3L2, JAG2, KIAA1191, PSTK, ENSG00000236182, ZDHHC20, AC092746.1, SEMA3G, ENSG00000263829, VPS4B, FAM157D, TXNDC15, NR1D1, CHN1, SELENOH, PPP1R11, SRCIN1, NLE1, DPY19L2P2, EIF4ENIF1, KRTCAP3, CCDC51, RN7SL451P,
DESI1, LTF, HSPA2, ZNF862, TIMM17B, LSM3, PARN, DYRK2, ZNF500, ENSG00000261067, CHAC1, RUNDC3A, LAMTOR2, SDHAF1, SNORD59A, ENSG00000158747, KIF5B, SNORA9, CDKL5, RN7SL683P, ENSG00000253882, FAM217B, UTRN, LINC02632, ABI3,
TTLL10-AS1, ABCB8, RASD2, CHID1, NFIC, TMEM59, EPS15L1, EIF2B5, ENSG00000213888, GLMN, CCDC92B, PIGC, ATXN1L, EEF1AKMT1, TNKS2-DT, SRSF10, REEP6, LRP11-AS1, RBM8A, SBDS, RPS3A, CWF19L1, CLGN, UQCC4, PCNX2,
SEMA4D, IL18R1, LOC124904890, SUFU, ANGPTL6, SLC26A11, ITPA, FTCD, ITPR1, AKAP10, RBBP5, MMS22L, NEUROG2-AS1, TBX18, GSEC, ENSG00000271536, KPNA1, PSRC1, TIMM44, ZNF295-AS1, TMEM106A, RUMY1, NLRP3, ENSG00000258048, ADD3-AS1,
ACOT7, UBE2E3, POLR2J3-UPK3BL2, COMMD4, HDAC6, POU6F1, LINC02981, ASXL1, TLNRD1, S100A4, CDH26, SPNS1, ENSG00000233511, UBN2, TBC1D22B, NOP35P1, APOO, NDUFS5, LGALS2, ENSG00000279640, FER, SUGCT, DKKL1, ENSG00000229599, ELAC2,
TNXB, TMEM8B, KIF1C, LOC124900428, RBBP9, HOXC10, MRPL2, ENSG00000258271, DENND1C, ACVR1, ENSG00000249096, DNLZ, ENSG00000250770, FCMR, AL158211.3, ACTN2, PSTPIP1, RNA5SP478, CD109, TPCN2, DNAJC16, KLHL7, OSBPL6, MAGOH, GOLGA7B,
RCL1, PDIK1L, PHACTR1, ZNF692-DT, DMXL1, ASPSCR1, KDM8, AC134043.2, SAMD12, LOC105372990, AC004053.1, ENSG00000232065, ALDH18A1, NDFIP2-AS1, NDFIP2, ENSG00000283332, LINC00841, LOC105370489, ENSG00000259953, ORMDL2, ME3, POLR2J2, CACNA2D4, PFKFB3, PTPRE,
RNU6-919P, LOC105374171, ATP9B, ARID4A, CPXM1, ENSG00000283143, STRIP1, TRMT44, TRUB2, GMFG, CARMIL1, TMED5, C8orf58, FLNB, ETFBKMT, ENSG00000225975, SLC25A43, POLR1B, OSTM1, MTMR10, SLC25A47, VWDE, CD3E, TNFRSF9, FIP1L1,
NAMPT-AS1, ADAR, KCNJ2, FKBP8, ELOVL6, LTA4H, MED12L, ENSG00000235035, MTCO2P15, FAM184B, KANK4, DHX36, ENSG00000235200, OCIAD2, MIR210, ENSG00000278041, GNG2, AC145423.3, CEP170, NUDT22, ENSG00000260803, NUDT16L2P, ZNF260, PLAA, CYLD,
SLC44A3-AS1, LIMCH1, ENSG00000254887, LIN28B, HOMER3, ACACA, ENSG00000260281, PCDH9, SLC10A4, AC023302.1, PCSK4, DDX3X, ETNK1, FUT6, EMG1-1, ALPL, POLD3, TSC2, HS3ST1, AC005324.5, LDHA, CDCA7, ENSG00000256030, ZNF583, AAK1,
PAFAH1B2, CHMP2B, SLC6A20, SYAP1, ZBED8L, UBE2Q2, CCNG2, NDST1, PAPSS1, ENSG00000250645, AC005632.3, AP001271.1, ENSG00000255606, TUBA8, ENSG00000234509, RPL15P11, INPP5A, STXBP2, ENSG00000279320, ENSG00000223485, TRG-AS1, TMEM221, SLC10A7, NRIP1, DDN,
ENSG00000267751, AC010205.1, RABEP1, MRPL11, ENSG00000270084, LITAF, UHRF1, MAP4K1, TBX1, ZBTB38, CALCOCO2, TCAF1, ZBTB12, YY1, CROT, AC023946.1, ING2-DT, ENSG00000245750, SETD9, FDPS, POMP, NANOS1, EPRS1, GRAMD1C, TNNT3,
PARD3, ENSG00000272145, SLC25A35, GBX1, ENSG00000267432, ENSG00000228242, TMEM200B, ILK, NLGN1, MED21, RP9, NAMPT, ZNF892, ENSG00000271509, SH2D7, XDH, CDK10, POLR3F, CCDC150, NUDC, RAMP1, GCNT2, LMAN1, VEZT, BCAS3,
PIK3IP1, DCTN5, MRPL33, SWI5, PEDS1, GPD1, LOC101927702, AC099508.1, OASL2P, CD24, MEIG1, ENSG00000166272, ABCB11, CTU2, ENSG00000269588, COPG2, KCNH5, OR1N1, TSPAN5, PLIN1, CKAP2, ENSG00000255439, HOTAIRM1, ENSG00000226389, LMTK2,
NUP42, UBL7, ENSG00000254843, CHRDL1, AIP, H1-2, ENSG00000256966, KCNQ2, ANKRD6, ENSG00000217786, RB1-DT, IFT172, ENSG00000279631, GOSR2, SEPTIN8, ZNF888, C2CD3, PSME1, PPARD, ARPC3, CES2, RN7SL692P, SYNGR2, LTBP3, ENSG00000249307,
H3C9P, IL17RD, SPPL2B, MOB1A, TECPR1, PRELID3A, SATB1, ZFC3H1, INAFM1, AC005740.4, TIPIN, CKB, FASTKD1, ZNF142, DDAH2, LRRIQ3, PDE4C, GNG10, PRRT3, CASP8AP2, CMTM6, TAGLN2, SYNGR1, TULP2, ACTMAP,
UBE2T, ENSG00000171570, BLTP3B, OAS2, ENSG00000204709, AC138466.1, LINC02846, EMC2, ARAP1, BET1, RN7SL832P, ATPAF2, MMD, KLC1, ITCH, FICD, AC027682.6, ASB1, DIMT1, TOB1-AS1, HTR5A, KCTD12, ANAPC11, ENSG00000280129, INTS5,
ESYT2, JMJD1C, ENSG00000279705, GAREM1, RAB14, ENSG00000126861, NEMP2, GNB1, RNU6-302P, Z98752.4, MIR210HG, DLGAP4-AS1, PRELID1, ZC3H7A, ENSG00000237757, ENSG00000278077, KIF26B, AC017104.1, AC027601.4, DDIT3, TLE5, RNU6ATAC39P, NINL, NPW, CC2D2B,
ZFP36L1, ENSG00000250244, ARIH2OS, GSDMC, GDE1, GNG7, PITPNC1, GMDS-DT, ZNF182, STIM2-AS1, EDEM3, ENSG00000226773, ABHD14A-ACY1, RAP2A, DEDD, LEF1-AS1, NUDT17, SDCBP2-AS1, MACROD1, RPL22P13, GCC2, LRIG2-DT, MARCHF10, ENSG00000248162, TMEM245,
ZFP91, ARHGAP21, ENSG00000235513, LIN37, ACADSB, HEY2, VRK2, SUN1, ENSG00000246115, GNA11, RPL23AP5, INTS1, MAPK15, STARD6, TMEM134, ENSG00000230565, SEPTIN7-DT, ENSG00000228624, RPL7P23, CARD9, TMEM87B, ENSG00000202360, STMN3, TXNL4B, ENSG00000236269,
MPP3, CAAP1, ENSG00000258457, ENSG00000270024, TMSB15B, TPD52L1, FNBP1L, CXCR3, GRB2, PYGB, KIAA0319L, HCLS1, GRAP2, XPA, AMT, EIF4A1, RPL24, ENSG00000250400, GCFC2, MORN2, ENSG00000270299, ABCA6, RFC3, PARD6G-AS1, FAT4,
ZNF564, IFI27L1, RNU5F-1, CALCB, USP18, EFNA5, FAM216A, RNU6-725P, ZNF84-DT, CYC1, SLC35E4, NFATC2IP, ENSG00000279283, MEF2C-AS1, ARFGAP3, CHORDC1, DCTN6-DT, ZNF470-DT, MYOM3, TRAPPC9, ENSG00000213060, TLE4, RPL7AP69, TMEM50B, RNVU1-21,
SCFD1, CCDC85A, ATP13A4, AC108727.2, AC005625.1, ENSG00000267416, AL353803.2, PTBP1, AC001226.1, ZNF280C, AQR, NTHL1, MYSM1, MPST, SEPTIN5, RRAGA, CASKIN2, ABHD12, PABIR2, TMEM178A, DPH6-DT, ENSG00000272524, BBS10, SNX18, SH3RF3,
STRA6, SCTR-AS1, AL157762.1, AC026458.2, GIPC1, PDE4D, STRBP, AC084879.2, NAE1, PRR22, CACNA2D1, CEP57, PTTG1IP, LOC101929494, FZD1, CSAD, CDC14B, CNPY4, TP53, DCLRE1B, ATN1, GALNTL6, ENSG00000249661, KANSL1L, TEAD4,
IST1, AC074032.1, TAP2, ENSG00000264920, ENSG00000228288, SNORD24, KRTAP5-6, EDRF1-DT, DPY19L3, SARS1, ENSG00000283549, IMPA1, PEX19, IL5, ENSG00000234274, TMEM109, PPAN-P2RY11, FFAR2, MIR4748, ZNF823, AL023806.1, ENSG00000269352, IFI27L2, NDEL1, LINC01443,
CROCCP2, CMC1, CREBRF, ENSG00000201581, PDE3A, PAQR7, SOD2, SNX15, IFT56, SLC66A3, ERRFI1, ENSG00000266955, FASTKD3, NUSAP1, AC136475.4, ENSG00000261575, OVOL1-AS1, ENSG00000279011, AL109923.1, ENSG00000255530, PRRG4, SMIM35, DPY30, ANKRD18B, RPPH1,
SPMIP3, AL121845.4, ATXN7L2, MRPL37, CCDC7, RNF115, PGAP1, PKP2, SH3TC2-DT, MID1IP1, AL590787.1, PROSER2-AS1, ENSG00000249116, TWF2-DT, SLC45A4, SLC30A5, LINC02218, LYG1, ABCA3, TCF24, RBM25, HSPB1, AL035701.1, CLCN1, ZNF507,
VKORC1L1, SEPTIN1, RSAD2, MUC5B, OSGEPL1, ZEB2, PTTG1, ENSG00000235910, G6PC3, PABPN1, ENSG00000275198, ENSG00000261717, ENSG00000253445, C12orf42, LOC124905258, IVNS1ABP, KCNH3, PRPS1, DNAJC5, AC010536.2, SPAG7, KBTBD4, C9orf43, IL12A, PANO1,
PELP1-DT, CEACAM3, AC242426.3, ENSG00000264663, ENSG00000236318, SLC35H1, ITGA3, SNX12, ENSG00000237797, PKP3, CD63-AS1, AL512598.1, NAA10, ZNF268, LLGL2, SHPRH, SLC37A3, MIR4638, MIR3912, ENSG00000229782, RNF40, FARSA, ZNF317, PRAM1, TMX3,
ENSG00000259372, ROBO4, ENSG00000277460, MYL12-AS1, DDHD1, ABCB1, MIB2, PILRA, NKAIN3, ALG5, GPNMB, HSD17B1-AS1, CFAP298-TCP10L, CFAP221, STK35, LINC00471, DEPP1, VPS29, AP006287.2, USF1P1, SLC33A1, AL157392.3, KCNQ4, KPNA3, CCDC25,
YTHDC1, ENSG00000201533, ST3GAL4, MIR3936HG, SESN1, F8, ZGRF1, ENSG00000261727, TMEM50A, RSBN1L, CD33, CABLES2, ABHD16A, CYTH4, PUS1, ZNF33A, MMP8, ENSG00000259467, DECR2, SLU7, WDFY3-AS2, UQCC6, PATZ1, MSL1, ENSG00000242960,
SLC2A5, ENSG00000248015, HTR1A, CCDC32, GINS1, SNORD15A, ENSG00000258082, LOC100422399, CYP2U1-AS1, FER1L4, ROBO1, ENSG00000177738, PDE6G, CRYZL2P, CARD10, ENSG00000235924, NPC2, BMP2K, BCCIP, USP27X-DT, CYTH2, CUTC, USP10, ENSG00000250243, ITPRID2,
TMEM150C, ZNF513, ZMIZ1-AS1, GPATCH4, RBMXL1, STX5-DT, FAHD2B, PPIG, ENSG00000280326, ZNF768, ANKRD11, CBFB, MYL5, NUCLEOLIN, HINT2, DDX55, PAIP2, TBC1D10C, CUL7, ZSCAN5A-AS1, PDE7B-AS1, ENSG00000258202, TAMALIN, RNU6-790P, CWF19L2,
SCAND1, SFT2D3, ENSG00000271980, U2AF2, DPH7, LINC02166, ATP6V1E2, HECW1, BCAP29, ENSG00000004866, SFXN1, AC004803.1, DEPTOR, GUF1, RELA, NRSN2, BDH1, AC091062.1, RFX2, PTPN4, NETO1, LOC100500719, GLUD1P2, ENSG00000224366, ANKRD36C,
MIR3651, HECA, ENSG00000236939, MYBPH, LINC02518, AC098934.4, ACP3, APEH, HOXB8, DPPA4P2, LINC02352, C1GALT1C1, XIST, ENSG00000213253, EFCAB7, NAA50P2, DNAJB12, LINC01990, ENSG00000267519, HNRNPH3, RANBP2, BX322234.2, CFAP97, OGFRL1, ZC3H14,
SOX2-OT, TM2D3, LRRC18, STXBP5-AS1, SAA2, SHD, ZNF516-AS1, PCBP1, CGN, ENSG00000273106, MXRA8, OXER1, INSM1, SLTM, VIRMA-DT, ENSG00000239969, MRPS33, SLC2A8, RBM3, THAP4, PHF3, CCR5, ENSG00000260000, PLEKHA5, MIR1207,
HGFAC, RAD23A, ZBTB25, IFFO1, STOML1, GFUS, F12, ZNF230, MIR4767, ATP11C, AC011498.1, ETNPPL, NOL4, H3-3A, BCDIN3D, FAM174C, RPL7AP37, SBF2, SLX4IP, ENSG00000234353, COPS8-DT, CHST10, NIFK-AS1, ENSG00000281613, FKTN,
MIDEAS, ITPR3, G2E3, IGLV1-36, LINC01126, GOLGA1, PTPRA, ARHGAP26, AC104662.2, CASS4, LMF2, METTL17, ENSG00000254233, AL391988.1, CCDC77, POLA2, ZNF248, PKNOX2, EVI5L, DDX3Y, PTGER1, IMMTP1, NAA60, LINC01979, MAK,
GTPBP4, BYSL, RPS20P29, COA1, KPNA4P1, AC006111.1, CLK3, NPNT, RNVU1-4, B4GALNT3, NHSL3, MRPS28, MICU1, KLF13, ZNF580, PRICKLE3, STRADA, TTLL11-IT1, TRA2A, CCS, SRSF6, ENSG00000237074, ATF3, RNU6-717P, RNA5SP21,
ENSG00000273154, MIR3143, TPT1, PAQR4, LNPEP, GRIN2D, GPR62, KDM4D, WWC2, UBQLN1, ENSG00000279708, SIRT4, WDR5B-DT, CPOX, AC011455.1, PML, EMID1, CLEC7A, DGAT2-DT, MTCL1, KRR1, FOXRED2, STXBP5, LYSMD4, ENSG00000245904,
PNRC1, DNAJC19, AC022154.1, MYH9-DT, CLHC1, PROSER1, ZFP1, ZNF391, NOC2L, ENSG00000232200, RPL14, DNAJC28, ALKBH2, CFAP299, RPS18, ZSCAN16, SETD2, TTC28, MRPS24, CRCP, SLC7A14, OTUD5, ENSG00000223398, BCRP8, TMEM138,
WFDC10A, RNF31, UBR1, IRF2BP2, TMEM80, GNPTG, KIRREL3, PAX8-AS1, HJURP, RCN2, RNFT2, UBE2M, SMIM30, PGBD4, HLA-B, C19orf25, JAK3, KAT2B, CDR2-DT, MAPKAP1, RSPH4A, TMEM94, SH2B3, EPN1, RNF214,
ENSG00000230910, RGS9BP, TIALD, TENT5A, PNPLA8, SOCS6, TMEM219, VCP, SEPTIN6, CRIM1-DT, TNFSF4, MTA1-DT, VPS9D1, ELF4, WNT1, CD226, RPAP3, TUBGCP6, AL133330.1, PSMC5, TYW1B, TACC2, PLAGL2, A1BG-AS1, ENSG00000279322,
SCARNA13, CEBPZOS, MIR4265, SUMF2, SMIM13, ENSG00000258376, P2RX7, MYOZ1, C19orf73, MGAT4A, GKAP1, TLE1-DT, CFAP276, ABCC1, HELB, LIMS1, NOXO1, ENSG00000242073, H2AC15, RNF217, MZB1, ENSG00000272710, NSUN5, UBQLN2, RPS5,
AC008878.4, ENSG00000217488, FSTL3, HES6, NT5DC2, MBD3, BLOC1S2, RNF111, ENSG00000271380, LINC02018, GMPR, SMYD4, TMEM213, ZFP30, ENSG00000279605, MIR3678, RALGDS, SLC36A4, AC099063.1, MEGF8, MRAS, TBX2, LAT, SLCO5A1-AS1, GABRB2,
SNTB2, ZMYM6, TRAM2, TNFRSF6B, DPF1, SMCO2, METAP1, AL033528.2, ATP6V0C, RFX8, ISLR2, ENSG00000258754, MGP, CCDC28A, IKZF5, ENSG00000251301, SLC27A2, PPP2R5CP, TFAM, KIAA0513, DDX21, RPL18A, TMEM47, PABIR1, ENSG00000258465,
BTK, MIR6757, ENSG00000246203, AC073389.3, USP19, KLHL25, RNASE11, SENP7, CEP295, ENSG00000239332, FCAR, AC017104.3, AC002470.1, OBSCN, APOLD1, INPP5K, PBRM1, SSBP1, SLC22A23, LSM10, TNF, PDS5A, SLC75A1, PCNT, RNASEH1,
OSBPL10, ICAM5, NEIL2, JMJD6, ENSG00000260549, MPHOSPH10P1, COMMD8, ENSG00000268870, WDR11-DT, HRH1, AFG1L, BTBD19, CASP1, TEX261, LRRC37A5P, RNU5F-7P, PDZD2, SLC11A2, NOL9, CEPT1, ENSG00000272277, TSPAN13, ENOX1, ENSG00000184414, LRRC25,
NANP, SLC29A2, TBC1D31, KARS1P1, ZC3H4, MVK, KHDRBS1, ITGB5, HEYL, ENSG00000231467, NKAPP1, HAL, PIGT, HP1BP3, CNGA3, ENSG00000232196, TCEA1, ENSG00000265257, H3-3B, AC008764.6, USP7, TBC1D14, HSP90AB1, KLF16, HOPX,
BEND4, PPP2R5B, ENSG00000280215, DNAJB11, ZBED2, METTL21A, HOXB2, ANTXRL, CEP250, BASP1, IDUA, KRT73, CTDSPL2, MIS18A, MIR4740, AP000894.4, RANBP3, GLT8D1, RIC8B, FAR1, AP003064.2, RPL6P12, HAGHL, EMP3, NME2,
NEUROD1, RPL27, ENSG00000283580, RN7SL851P, DOCK11, RARA, AC067930.1, CHCHD1, IDI1, ATP5F1B, SF1, LINC02863, PNMT, GSR, CTSG, RNF34, CATIP-AS1, GOLPH3, AL136309.4, C8G, THAP9, HDAC11, ITGAL, EDF1, NDRG2,
HYCC1, CEP135, RBM15-AS1, RHPN2, ALG3, HERPUD2, NHLRC1, CCDC82, LINC02757, CDR2L, MALSU1, ALG1L2, DTL, FRG1CP, AC073046.1, AGO2, CKLF, ENSG00000235214, RBFADN, CHD1, MEF2A, TBX15, SIDT2, OXSR1, SAMD4B,
ENSG00000255073, ENSG00000280377, ENSG00000230400, RXRB, SPRYD3, EXOSC2, MARCHF6-DT, MIA3, BOLA1, TMC4, CCDC141, LOC124900297, MICOS10-DT, MYH14, AC026585.1, ENSG00000236021, AP001160.3, BAIAP2-DT, TSC1, SMPD1, KLF14, SLC46A3, MAN2B2, GORASP1, ENSG00000272967,
SAMD13, MPZL1, DCP2, STX7, VPS16, LINC00847, THUMPD3-AS1, ENSG00000248457, CERS5, IGKV2D-30, PSD3, GAD2, AL136301.1, ENSG00000275372, KRT8, GOT1, ZNF576, TEX41, TRIM52, TRAF4, SPATA2, EPN2-AS1, NFAM1, ACER2, RNU6-269P,
PGGT1B, TRIM25, TLL2, ENSG00000259115, AC012313.9, WDR35-DT, MDH1B, ZBED8, PRKCG, CUL4A, TMSB10, RPS11P4, FZD8, SLC38A2, PCNA, TRIM9, VANGL1, CAMLG, LMBRD2, ENSG00000269473, POPDC1-AS1, EVA1B, TMEM102, ATG2A, EMSY-DT,
AC243585.2, MTO1, MIR6719, CEBPA, STARD9, CNGA4, SF3A1, ARMCX1, ENSG00000227706, PARP11, SGSM3, CAPZA1, GTPBP6, AC005837.4, ZNF837, C2orf76, COX7A2L, MXRA7, NUDT3, OR9G1, PPP1R12B, BAP1, ENSG00000186301, HMG20B, PRRC2C,
ANKRD26, TRMT1L, ENSG00000165121, AC016526.4, PLK3, SEL1L3, LOC105375743, ZFAND5, BLOC1S1, MOB3C, PIAS3, SNX10, SNORA18, DSTYK, SHLD2, RHBDF1, PDE2A-AS1, BNIPL, AC115618.1, ZNF138, RHEBL1, EIF2AK1, LRP4, FAM87A, AL353708.3,
PRUNE1, RBBP7, GATD1, AC068724.1, ZNF622, AP005131.2, AC093248.1, THUMPD2, ENSG00000283138, ZNF251, FAM135B, RPS27A, ZDHHC23, MRPL40, ATXN7L3, ST20-MTHFS, BICD2, ZDHHC14, TOE1, ENSG00000231020, OXR1, AL132857.1, PPP1R3D, USO1, ENSG00000232734,
NCAPG, ENSG00000249572, ENSG00000248996, AC090912.1, CD63, RN7SKP223, SCO2, ENSG00000229792, USP21, ENSG00000255397, CDC7, PXN-AS1, FIS1, JADE3, C1orf216, ENSG00000272921, SLC7A8, USP13, SPATA32, COMMD5P1, ENSG00000233117, SGMS2, FBLN2, CENPX, POU2F1,
ENSG00000240291, AC129492.2, DISP2, NGF-AS1, SMARCD2, ENSG00000226212, LINC02901, RNU6-1262P, TNFSF9, LINC00863, PLCG1-AS1, GNS, AC113137.1, STT3B, ZNF407-AS1, SUZ12, LINC02530, ZNF134, TBC1D13, MIR769, ENSG00000228791, GALNT2, FBXL20, TAL1, SLC30A7,
ZBTB20-AS1, VPS18, CIP2A, WSB1, ZCWPW2, SELENOOLP, TTC34, ZFP36, RFX5, ENSG00000231424, ENSG00000229097, AC133919.1, AC096920.1, RN7SKP114, PARVG, PSMB8, CAMKK2, ENSG00000230570, UQCC5, RAC3, TFAP2E, ENSG00000280220, RTKN2, CD163, CTTNBP2,
AC027644.3, TMPO-AS1, HHATL, RBM19, AP001363.2, AC051619.8, LOC100420053, ZNF24, AL121772.3, ENSG00000260101, LRRC23, BCAS1, SNORA50C, GPAA1, NUP155, ZNF526, DNAJC30, PRR5-ARHGAP8, MIR99AHG, TAF1A-AS1, IL2RG, GAR1, TGOLN2, RMND1, MIR4795,
RPS6KA5, MZF1, CIB2, LIG1, LINC01960, DAAM1, FGF14-IT1, RPS17P10, PPIB, DSC2, SWAP70, RPF2, ENSG00000267597, STAC3, NDUFS6, DDIAS, FAM120A, RNU1-76P, MORN1, ENSG00000275406, ENSG00000249216, KRT18P54, TSNARE1, TRIT1, LOC124900449,
SPINT2, VIM-AS1, PSMA2, NAV3, ING2, THYN1, CMBL, MIR193A, NANS, PYCARD-AS1, CEP78, VPS9D1-AS1, BBS4, LOX, MOCS2-DT, MINDY3, GNG5, ASB8, RPS14, TMA7, TMED7, HOXB7, ENSG00000230500, UPP2, RPS10-NUDT3,
CHIC2, PDE9A, DDB2, ENSG00000235522, TTLL10, COL19A1, AC103591.3, GPR141, GPX3, CENPT, CAP1, PRMT2IP, ADIPOR1, UBE2I, MIR6832, DCTD, ECT2L, ENSG00000276528, HELZ, COMTD1, MDH1, AC139530.1, CACTIN, BAIAP2, ZNF226,
ENSG00000248924, REPS1, DSCR8, AC004543.1, LINC00506, EPS8L2, LRRK1, AL139384.2, RPS19, SDAD1, FLII, NECTIN1, CAPN5, LOC100289230, ENSG00000280916, ZNF16, MINDY1, ATG14, FAM124A, SVOP, ENSG00000232912, TMEM105, DEK, ZRANB2-DT, ROCK1,
KIAA1671, SLC16A6, ZFR, ANKZF1, ZNF460, DEF6, SBNO1-AS1, ACOT11, SPACA6, RPS27P30, C3orf86P, AIFM3, STON2, ENSG00000224764, ANKRD42, LOC101928796, ENSG00000269811, ENSG00000277324, KRTAP1-5, SPIDR, UBAP1L, EEF2K, SIN3B, SYCE1L, ENSG00000254699,
PUM2, ZNF775, MAP3K6, RCAN3, DHODH, TJAP1, TASP1, STEAP3, ZSCAN20, GCLM, VPS13C, ATP13A2, LNCOC1, ANAPC13, REL, PRR12, KLHL20, VSIG4, CDA, VEZF1, PDS5B, OLR1, NKRF, PTPRK, SATB2-AS1,
CABYR, RWDD4, AL022157.1, C1QA, SUCLA2, ZNF121, FZR1, ZNF653, EMC9, ANAPC1, UGDH, C2orf69, ISG20, AC009086.2, PNPLA1, ZNF250, SC5D, EHD1, SH3TC1, MIB1, HCFC2, AP000350.5, FGF12, MRM1, ENSG00000170919,
AP003068.1, GRIK1-AS3, LYPLAL1, AC078929.1, AL596094.1, ENSG00000245059, ENSG00000268849, VGF, AL139288.1, TMEM196, GNAL, ENSG00000249519, SMOX, AC016027.1, STPG1, DRC2, ENSG00000259700, GATD1-DT, NAXD, ENSG00000279229, RCN1, YARS2, RNASEH1-DT, NKX3-2, ENSG00000251604
